Organism: Mus musculus
Source: MSigDB 2026.2.Mm, Mammalian Phenotype Ontology

Members (10):
- Spr (sepiapterin reductase)
- Ndufs4 (NADH:ubiquinone oxidoreductase core subunit S4)
- Hnf1a (HNF1 homeobox A)
- Pah (phenylalanine hydroxylase)
- Slc6a19 (solute carrier family 6 (neurotransmitter transporter), member 19)
- Gch1 (GTP cyclohydrolase 1)
- Atp8a2 (ATPase, aminophospholipid transporter-like, class I, type 8A, member 2)
- Aldh7a1 (aldehyde dehydrogenase family 7, member A1)
- Pcbd1 (pterin 4 alpha carbinolamine dehydratase/dimerization cofactor of hepatocyte nuclear factor 1 alpha (TCF1) 1)
- Pts (6-pyruvoyl-tetrahydropterin synthase)

Gene set: MP_INCREASED_PHENYLALANINE_LEVEL
increase in the amount of phenylalanine (2-amino-3-phenylpropanoic acid), an essential alpha-amino acid that is the precursor of tyrosine, the monoamine neurotransmitters dopamine, norepinephrine and epinephrine, and the skin pigment melanin
Exact source: MP:0030697
